GO term: C-type glycerophospholipase activity
Species: Homo sapiens
Database: Gene Ontology annotations
Description: A glycerophospholipase activity that cleaves the first phosphodiester bond between the phosphate and glycerol, producing a mono- or a diacylglycerol, depending on whether the substrate is a lysoglycerophospholipid or a glycerophospholipid.
Identifier: GO:0004629
Synonyms: C-type phospholipase activity; phospholipase C activity
Parent terms: is a glycerophospholipase activity; is a phosphoric diester hydrolase activity
Child terms with annotated genes: phosphatidylinositol-4,5-bisphosphate phospholipase C activity (25); phosphatidylcholine phospholipase C activity (4); phosphatidylinositol phospholipase C activity (7); lysophospholipase C activity (3); GPI anchor phospholipase C activity (3)
Aspect: molecular function
Evidence codes: IDA direct assay; IEA electronic annotation; IMP mutant phenotype; TAS traceable author statement

Genes annotated directly (13):
- PLCL1 (phospholipase C like 1 (inactive)): enables, TAS PMID:7633416
- PLCE1 (phospholipase C epsilon 1): enables, IDA PMID:11022047
- PLCZ1 (phospholipase C zeta 1): enables, IEA
- PLCB1 (phospholipase C beta 1): enables, TAS
- PLCB3 (phospholipase C beta 3): enables, TAS PMID:7607669; TAS
- PLCG1 (phospholipase C gamma 1): enables, IDA PMID:20510673; IMP PMID:37422272; TAS
- GDPD2 (glycerophosphodiester phosphodiesterase domain containing 2): enables, IDA (part of protein maturation; part of negative regulation of oligodendrocyte progenitor proliferation; has input CNTFR; directly positively regulates protein carrier activity) PMID:31932351
- NOTUM (notum, palmitoleoyl-protein carboxylesterase): enables, TAS
- PDIA3 (protein disulfide isomerase family A member 3): enables, TAS PMID:3398923
- PLCB4 (phospholipase C beta 4): enables, TAS PMID:8530101; TAS; IEA
- PLCH2 (phospholipase C eta 2): enables, IEA
- PLCB2 (phospholipase C beta 2): enables, TAS PMID:7649993; TAS; IEA
- PLCG2 (phospholipase C gamma 2): enables, TAS

Further genes annotated to more specific terms (20):
- BDKRB2 (bradykinin receptor B2)
- CCL5 (C-C motif chemokine ligand 5)
- CCR1 (C-C motif chemokine receptor 1)
- CCR5 (C-C motif chemokine receptor 5)
- CHRM1 (cholinergic receptor muscarinic 1)
- CHRM3 (cholinergic receptor muscarinic 3)
- CHRM5 (cholinergic receptor muscarinic 5)
- EDNRA (endothelin receptor type A)
- F2RL2 (coagulation factor II thrombin receptor like 2)
- GDPD4 (glycerophosphodiester phosphodiesterase domain containing 4)
- GDPD5 (glycerophosphodiester phosphodiesterase domain containing 5)
- PHOSPHO1 (phosphoethanolamine/phosphocholine phosphatase 1)
- PLCD1 (phospholipase C delta 1)
- PLCD3 (phospholipase C delta 3)
- PLCD4 (phospholipase C delta 4)
- PLCH1 (phospholipase C eta 1)
- PLCL2 (phospholipase C like 2)
- SGMS1 (sphingomyelin synthase 1)
- SGMS2 (sphingomyelin synthase 2)
- SMPD1 (sphingomyelin phosphodiesterase 1)
